Organism: Homo sapiens
Source: Enrichr library BioPlex 2017
Set type: proteins that physically interact with the named protein or belong to its complex
Resource: http://bioplex.hms.harvard.edu/

Genes (52):
ZNF2, RPL30, RBM28, GAR1, GPATCH4, NOP2, PUM3, RBM34, RPL32, SURF6, ZCCHC9, RPS15, FRMD6, RPF2, KRR1, RPL7A, BRIX1, RPL3, RPS27A, KNOP1, NPM1, RPL5, NVL, ZC3HAV1, PPAN-P2RY11,
MDM2, TUBA8, H1-4, RSL24D1, MACROH2A2, DKC1, DGCR8, ZBTB48, DDX24, DDX27, FTSJ3, RRP8, NSA2, CNBP, RPL26L1, H2AC21, NOL12, CEBPZ, RPL4, NOC3L, RRP1, EBNA1BP2, GTPBP4, RPF1, NOC2L,
ZCRB1, WDR74

Gene list: MAK16
